Organism: Mus musculus
Source: Mouse Genome Informatics, Mammalian Phenotype annotations of single-gene genotypes

Genes whose perturbation gives this phenotype (1):
- Apc (APC, WNT signaling pathway regulator): Apc<tm1Rfo>/Apc<tm1Rfo> PMID:10346819; Apc<tm1.1Rsmi>/Apc<+> PMID:20176656

Further genes annotated to more specific terms (11):
Cfap53, Dsc1, Hr, Plcd1, Polb, Porcn, Ptch1, Rxra, Vdr, wal, Zdhhc21

Phenotype: skin cyst
presence of one or more abnormal membranous sacs in any portion of the skin
Identifier: MP:0031309
Synonyms: cutaneous cyst; cutaneous cysts; cystic skin; skin cysts
Parent terms: is a abnormal skin condition; is a abnormal cyst
Child terms with annotated genes: dermal cyst (8); epidermal cyst (6)
